Gene set: Myofilament
Species: Homo sapiens
Database: Harmonizome dataset COMPARTMENTS Curated Protein Localization Evidence Scores 2025
Description: Any of the smallest contractile units of a myofibril (striated muscle fiber). (Gene Ontology, GO_0036379)
Link: http://amigo.geneontology.org/amigo/term/GO:0036379
Set type: cellular component
Association: protein-cellular component associations by integrating evidence from manual literature curation
Measurement: association by literature curation

Genes (25):
- TNNT1 (troponin T1, slow skeletal type)
- TMOD1 (tropomodulin 1)
- TMOD4 (tropomodulin 4)
- TNNC2 (troponin C2, fast skeletal type)
- ACTA1 (actin alpha 1, skeletal muscle)
- MYBPHL (myosin binding protein H like)
- TNNI2 (troponin I2, fast skeletal type)
- TNNT3 (troponin T3, fast skeletal type)
- LMOD3 (leiomodin 3)
- TPM3 (tropomyosin 3)
- TTR (transthyretin)
- TPM4 (tropomyosin 4)
- MYOM1 (myomesin 1)
- TPM2 (tropomyosin 2)
- TNNT2 (troponin T2, cardiac type)
- TPM1 (tropomyosin 1)
- MYBPC3 (myosin binding protein C3)
- TMOD2 (tropomodulin 2)
- LMOD1 (leiomodin 1)
- TMOD3 (tropomodulin 3)
- LMOD2 (leiomodin 2)
- ACTL8 (actin like 8)
- TNNI1 (troponin I1, slow skeletal type)
- TNNI3 (troponin I3, cardiac type)
- PVALEF (parvalbumin like EF-hand containing)
